# L-histidine biosynthetic process

Organism: Arabidopsis thaliana
Source: Gene Ontology annotations
Aspect: biological process
Evidence codes: IBA biological aspect of ancestor; IDA direct assay; IEA electronic annotation; IGI genetic interaction; IMP mutant phenotype; TAS traceable author statement

The chemical reactions and pathways resulting in the formation of L-histidine, 2-amino-3-(1H-imidazol-4-yl)propanoic acid.

Genes annotated directly (11):
- APG10 (Aldolase-type TIM barrel family protein): acts upstream of or within, IDA PMID:9747713 | involved in, IEA; IBA
- AT-HF (HIS HF): acts upstream of or within, IMP PMID:17434988 | involved in, IEA
- AT-IE (histidine biosynthesis bifunctional protein (HISIE)): acts upstream of or within, TAS PMID:9733547 | involved in, IEA; IBA
- ATP-PRT1 (ATP phosphoribosyl transferase 1): acts upstream of or within, IDA PMID:10712555 | involved in, IEA; IBA
- ATP-PRT2 (ATP phosphoribosyl transferase 2): acts upstream of or within, IDA PMID:10712555 | involved in, IEA; IBA
- HDH (histidinol dehydrogenase): involved in, IEA; IBA
- HISN5B (HISTIDINE BIOSYNTHESIS 5B): acts upstream of or within, IGI with IGPD PMID:17434988 | involved in, IEA; IBA
- HISN6B (HISTIDINE BIOSYNTHESIS 6B): acts upstream of or within, IGI with HPA1 PMID:17434988 | involved in, IEA
- HPA1 (histidinol phosphate aminotransferase 1): acts upstream of or within, TAS PMID:16815950 | involved in, IEA
- IGPD (imidazoleglycerol-phosphate dehydratase): acts upstream of or within, IMP PMID:17434988; IDA PMID:8066131 | involved in, IEA; IBA
- IMPL2 (inositol monophosphatase family protein): acts upstream of or within, IMP PMID:20023146 | involved in, IGI PMID:19339506; IBA; IEA

Identifier: GO:0000105
Synonyms: histidine anabolism; histidine biosynthesis; histidine formation; histidine synthesis
Parent terms: is a amino acid biosynthetic process; is a aromatic amino acid biosynthetic process; is a imidazole-containing compound metabolic process; is a proteinogenic amino acid biosynthetic process
